Organism: Homo sapiens
Source: Enrichr library DisGeNET
Set type: genes associated with a disease
Resource: https://www.disgenet.org

Genes (22):
- ALOX12B (arachidonate 12-lipoxygenase, 12R type)
- ALOXE3 (arachidonate epidermal lipoxygenase 3)
- ARL6 (ARF like GTPase 6)
- BBS2 (Bardet-Biedl syndrome 2)
- BBS4 (Bardet-Biedl syndrome 4)
- BBS5 (Bardet-Biedl syndrome 5)
- BBS7 (Bardet-Biedl syndrome 7)
- IFT27 (intraflagellar transport 27)
- INPP5K (inositol polyphosphate-5-phosphatase K)
- LZTFL1 (leucine zipper transcription factor like 1)
- MEGF8 (multiple EGF like domains 8)
- MKKS (MKKS centrosomal shuttling protein)
- MKS1 (MKS transition zone complex subunit 1)
- PEX1 (peroxisomal biogenesis factor 1)
- PEX6 (peroxisomal biogenesis factor 6)
- PHGDH (phosphoglycerate dehydrogenase)
- PSAT1 (phosphoserine aminotransferase 1)
- RAB23 (RAB23, member RAS oncogene family)
- RAB3GAP1 (RAB3 GTPase activating protein catalytic subunit 1)
- RAD51C (RAD51 paralog C)
- SDCCAG8 (SHH signaling and ciliogenesis regulator SDCCAG8)
- SIL1 (SIL1 nucleotide exchange factor)

Gene list: External genital hypoplasia
